# bleach hypersensitive

Organism: Caenorhabditis elegans
Source: WormBase phenotype annotations

Animals respond to bleach at a lower concentration or a shorter exposure compared to control animals.

Genes whose perturbation gives this phenotype (11):
- 21ur-15611 (ncRNA): (allele) WBPaper00035194
- 21ur-8828 (ncRNA): (allele) WBPaper00035194
- ain-2 (ALG-1): (allele) WB:WBVar00250944
- bah-1 (Glycosyltransferase family 92 protein): (RNAi) WBPaper00035152
- bus-16: (allele) WB:WBVar00145007
- bus-17 (Hexosyltransferase): (allele) WB:WBVar00145005; (allele) WB:WBVar00145053
- bus-18 (Lysophosphatidylinositol acyltransferase 10): (allele) WB:WBVar00145002
- bus-19 (VTT domain-containing protein): (allele) WB:WBVar00145049; (allele) WB:WBVar00145057
- bus-8B (Alpha-1,3/1,6-mannosyltransferase ALG2): (allele) WB:WBVar00144929
- glf-1 (Amine oxidase domain-containing protein): (allele) WBPaper00035194
- ptps-1 (Putative 6-pyruvoyl tetrahydrobiopterin synthase): (allele) WB:WBVar00250944

Identifier: WBPhenotype:0000586
Parent terms: is a bleach response variant; is a chemical hypersensitive
